Organism: Rattus norvegicus
Source: Gene Ontology annotations
Aspect: biological process
Evidence codes: IEA electronic annotation; ISO sequence orthology

Genes annotated directly (4):
- Chrd (chordin): involved in, ISO
- Ednrb (endothelin receptor type B): involved in, IEA; ISO
- Foxe1 (forkhead box E1): involved in, ISO
- Crkl (CRK like proto-oncogene, adaptor protein): acts upstream of or within, ISO

GO term: chordate pharynx development
The process whose specific outcome is the progression of cordate pharynx over time, from its formation to the mature structure.
Identifier: GO:0160093
Parent terms: is a pharynx development
